# Krukenberg carcinoma

Organism: Homo sapiens
Source: Alliance of Genome Resources disease annotations
Evidence codes: IEP expression pattern

An ovary epithelial cancer that is a metastatic signet-ring cell carcinoma, which spreads to the ovary from gastric tissue.

Associated genes (1):
- CD44 (CD44 molecule (IN blood group)): marker, IEP PMID:16124061

Identifier: DOID:9597
Synonyms: Krukenberg's tumor; Krukenberg neoplasm; Krukenbergs tumor; Krukenberg tumor
Parent terms: is a ovary epithelial cancer; is a signet ring cell adenocarcinoma
